GOBP_FORMIN_NUCLEATED_ACTIN_CABLE_ORGANIZATION
Homo sapiens, MSigDB 2026.2.Hs, GO biological process

formin-nucleated actin cable organization

Exact source: GO:0110009

Members (5):
FMN1, FMN2, SPIRE1, SPIRE2, WASL
